miRNA metabolic process
Gallus gallus, Gene Ontology annotations

The chemical reactions and pathways involving miRNA, microRNA, a class of single-stranded RNA molecules of about 21-23 nucleotides in length, which regulates gene expression.

Identifier: GO:0010586
Synonyms: microRNA metabolic process
Parent terms: is a RNA metabolic process
Child terms with annotated genes: miRNA catabolic process (8); miRNA transcription (1)
Aspect: biological process
Evidence codes: IEA electronic annotation; ISS sequence or structural similarity

Genes annotated directly (4):
- ZCCHC11 (zinc finger CCHC-type containing 11): involved in, IEA
- DDX17 (DEAD-box helicase 17): involved in, IEA
- ZCCHC6 (zinc finger CCHC-type containing 6): involved in, IEA
- KHSRP (KH-type splicing regulatory protein): involved in, ISS

Further genes annotated to more specific terms (7):
DIS3L2, PAPD4, ELOB, PARN, ZC3H12A, LIN28B, LIN28A
